# cellular response to sodium arsenite

Organism: Sus scrofa
Source: Gene Ontology annotations
Aspect: biological process
Evidence codes: IEA electronic annotation

Any process that results in a change in state or activity of a cell (in terms of movement, secretion, enzyme production, gene expression, etc.) as a result of a sodium arsenite stimulus.

Genes annotated directly: involved in, IEA (4):
DAXX, HNRNPA1, HSF1, MAPK13

Identifier: GO:1903936
Parent terms: is a cellular response to arsenic-containing substance; is a cellular response to salt; is a response to sodium arsenite
